# polyprenyldihydroxybenzoate methyltransferase activity

Organism: Aspergillus nidulans FGSC A4
Source: Gene Ontology annotations
Aspect: molecular function
Evidence codes: IBA biological aspect of ancestor; IEA electronic annotation

Catalysis of the reaction: a 3,4-dihydroxy-5-all-trans-polyprenylbenzoate + S-adenosyl-L-methionine = a 3-methoxy,4-hydroxy-5-all-trans-polyprenylbenzoate + S-adenosyl-L-homocysteine + H+.

Genes annotated directly (1):
- ANIA_01999 (3-demethylubiquinone-9 3-methyltransferase): enables, IBA; IEA

Identifier: GO:0010420
Synonyms: 3,4-dihydroxy-5-polyprenylbenzoic acid O-methyltransferase activity
Parent terms: is a S-adenosylmethionine-dependent methyltransferase activity
